Organism: Arabidopsis thaliana
Source: Plant Cistrome DAP-seq (O'Malley et al. 2016)
Assay: DAP-seq on native, methylated leaf genomic DNA
Peaks: 128
Target rule: peak summit from 1,000 bp upstream to 200 bp downstream of the gene start

Genes with a peak near their start (21):
AT1G01240, AT1G34160, AT1G50910, AT1G65230, AT1G80890, AT2G01023, AT2G07687, AT2G08986, AT3G11385, AT4G11310, AT4G19830, AT4G29548, AT5G16230, COPT4, emb1427, emb1513, PP2-A1, RAD52-2, SHN1, UGT73B4, UGT84B1

Regulon: AGL55 binding targets
Family: MADS
Product: AGAMOUS-like 55
GEO sample: GSM1925401
